Organism: Gallus gallus
Source: Gene Ontology annotations
Aspect: biological process
Further genes annotated only to more specific terms: 363
Evidence codes: IEA electronic annotation; ISS sequence or structural similarity

Genes annotated directly (2):
- GATA3 (GATA binding protein 3): involved in, ISS
- LHX1 (LIM homeobox 1): involved in, ISS

Genes annotated directly: involved in, IEA (5):
- FAT3 (FAT atypical cadherin 3)
- PROX1 (prospero homeobox 1)
- EFNB2 (ephrin B2)
- ZFPM1 (zinc finger protein, FOG family member 1)
- LRP6 (LDL receptor related protein 6)

GO term: anatomical structure formation involved in morphogenesis
The developmental process pertaining to the initial formation of an anatomical structure from unspecified parts. This process begins with the specific processes that contribute to the appearance of the discrete structure and ends when the structural rudiment is recognizable. An anatomical structure is any biological entity that occupies space and is distinguished from its surroundings. Anatomical structures can be macroscopic such as a carpel, or microscopic such as an acrosome.
Identifier: GO:0048646
Synonyms: formation of an anatomical structure involved in morphogenesis
Parent terms: is a developmental process; part of anatomical structure morphogenesis
Child terms with annotated genes: angiogenesis (124); formation of primary germ layer (51); somitogenesis (20); neural fold formation (2); lymphangiogenesis (7); germinal center formation (1); heart valve formation (6); cardiac chamber formation (5); endocardial cushion formation (12); optic cup formation involved in camera-type eye development (1); cellularization (1); retina layer formation (12); cellular component assembly involved in morphogenesis (71); notochord formation (3); neural crest formation (8); neural fold elevation formation (2); floor plate formation (1); central nervous system formation (2); cranial nerve formation (3); cerebellar granular layer formation (4); cerebellar molecular layer formation (1); cerebellar Purkinje cell layer formation (6); cerebellar cortex formation (11); layer formation in cerebral cortex (3); platelet formation (7); eggshell formation (2); otolith formation (1); tube formation (42); tendon formation (1); animal organ formation (9); formation of anatomical boundary (1); Spemann organizer formation (2); limb bud formation (6); endocardium formation (1); trabecula formation (4); ectodermal placode formation (2); embryonic camera-type eye formation (7); fungiform papilla formation (1); ganglion formation (3); beak formation (1); renal vesicle formation (2); primitive streak formation (4); morula formation (1)
